# intermediate filament organization

Organism: Xenopus laevis
Source: Gene Ontology annotations
Aspect: biological process
Evidence codes: IDA direct assay; ISS sequence or structural similarity

Control of the spatial distribution of intermediate filaments; includes organizing filaments into meshworks, bundles, or other structures, as by cross-linking.

Genes annotated directly (2):
- des.S (desmin, gene 1 S homeolog): acts upstream of or within, ISS
- krt8.S (keratin 8, gene 1 S homeolog): acts upstream of or within, IDA PMID:1691189

Identifier: GO:0045109
Synonyms: intermediate filament organisation
Parent terms: is a intermediate filament cytoskeleton organization; is a supramolecular fiber organization
